Organism: Homo sapiens
Source: Enrichr library Rare Diseases GeneRIF Gene Lists
Set type: genes associated with a disease
Resource: https://www.ncbi.nlm.nih.gov/gene/about-generif

Genes (105):
- PPARG (peroxisome proliferator activated receptor gamma)
- AGRN (agrin)
- PBRM1 (polybromo 1)
- MTHFR (methylenetetrahydrofolate reductase)
- SPP1 (secreted phosphoprotein 1)
- HRAS (HRas proto-oncogene, GTPase)
- MAPK3 (mitogen-activated protein kinase 3)
- PDCD4 (programmed cell death 4)
- STAT3 (signal transducer and activator of transcription 3)
- ARID1A (AT-rich interaction domain 1A)
- NFKB1 (nuclear factor kappa B subunit 1)
- FSCN1 (fascin actin-bundling protein 1)
- OGG1 (8-oxoguanine DNA glycosylase)
- IDH1 (isocitrate dehydrogenase (NADP(+)) 1)
- CD44 (CD44 molecule (IN blood group))
- SALL4 (spalt like transcription factor 4)
- CD274 (CD274 molecule)
- EZR (ezrin)
- EZH2 (enhancer of zeste 2 polycomb repressive complex 2 subunit)
- PTEN (phosphatase and tensin homolog)
- ERBB2 (erb-b2 receptor tyrosine kinase 2)
- ABCG8 (ATP binding cassette subfamily G member 8)
- MAPK1 (mitogen-activated protein kinase 1)
- NOTCH1 (notch receptor 1)
- SNAI1 (snail family transcriptional repressor 1)
- BAP1 (BRCA1 associated deubiquitinase 1)
- MTOR (mechanistic target of rapamycin kinase)
- MYC (MYC proto-oncogene, bHLH transcription factor)
- S100A4 (S100 calcium binding protein A4)
- RPSA (ribosomal protein SA)
- KRAS (KRas proto-oncogene, GTPase)
- BMI1 (BMI1 proto-oncogene, polycomb ring finger)
- VEGFA (vascular endothelial growth factor A)
- MIR26A1 (microRNA 26a-1)
- SHH (sonic hedgehog signaling molecule)
- NFE2L2 (NFE2 like bZIP transcription factor 2)
- PTGES (prostaglandin E synthase)
- MMP7 (matrix metallopeptidase 7)
- MUC1 (mucin 1, cell surface associated)
- TP53 (tumor protein p53)
- FBXW7 (F-box and WD repeat domain containing 7)
- MSLN (mesothelin)
- DPYD (dihydropyrimidine dehydrogenase)
- BRAF (B-Raf proto-oncogene, serine/threonine kinase)
- CD24 (CD24 molecule)
- KRT19 (keratin 19)
- CDH2 (cadherin 2)
- MIR122 (microRNA 122)
- S100P (S100 calcium binding protein P)
- NQO1 (NAD(P)H quinone dehydrogenase 1)
- MIR34A (microRNA 34a)
- MIR21 (microRNA 21)
- MMP9 (matrix metallopeptidase 9)
- MET (MET proto-oncogene, receptor tyrosine kinase)
- XIAP (X-linked inhibitor of apoptosis)
- CCND1 (cyclin D1)
- FHIT (fragile histidine triad diadenosine triphosphatase)
- SLC29A1 (solute carrier family 29 member 1 (Augustine blood group))
- EPCAM (epithelial cell adhesion molecule)
- XRCC1 (X-ray repair cross complementing 1)
- PIK3CA (phosphatidylinositol-4,5-bisphosphate 3-kinase catalytic subunit alpha)
- MUTYH (mutY DNA glycosylase)
- HDGF (heparin binding growth factor)
- YAP1 (Yes1 associated transcriptional regulator)
- MME (membrane metalloendopeptidase)
- GPBAR1 (G protein-coupled bile acid receptor 1)
- CDH3 (cadherin 3)
- CDH1 (cadherin 1)
- ROS1 (ROS proto-oncogene 1, receptor tyrosine kinase)
- TYMS (thymidylate synthetase)
- VEGFC (vascular endothelial growth factor C)
- GNAS (GNAS complex locus)
- ABCB11 (ATP binding cassette subfamily B member 11)
- MUC4 (mucin 4, cell surface associated)
- IDH2 (isocitrate dehydrogenase (NADP(+)) 2)
- HIF1A (hypoxia inducible factor 1 subunit alpha)
- EGFR (epidermal growth factor receptor)
- AKT1 (AKT serine/threonine kinase 1)
- CXCL8 (C-X-C motif chemokine ligand 8)
- TGFB1 (transforming growth factor beta 1)
- CXCL12 (C-X-C motif chemokine ligand 12)
- SOCS3 (suppressor of cytokine signaling 3)
- CTNNB1 (catenin beta 1)
- ANXA1 (annexin A1)
- KLRK1 (killer cell lectin like receptor K1)
- IL6 (interleukin 6)
- IGF2BP3 (insulin like growth factor 2 mRNA binding protein 3)
- CXCR4 (C-X-C motif chemokine receptor 4)
- SLC2A1 (solute carrier family 2 member 1)
- L1CAM (L1 cell adhesion molecule)
- WWOX (WW domain containing oxidoreductase)
- PROM1 (prominin 1)
- GLI1 (GLI family zinc finger 1)
- SNAI2 (snail family transcriptional repressor 2)
- FGFR2 (fibroblast growth factor receptor 2)
- SMAD4 (SMAD family member 4)
- GPC3 (glypican 3)
- PRKCI (protein kinase C iota)
- CDKN1B (cyclin dependent kinase inhibitor 1B)
- BCL2 (BCL2 apoptosis regulator)
- POSTN (periostin)
- LCN2 (lipocalin 2)
- PTGS2 (prostaglandin-endoperoxide synthase 2)
- CDX2 (caudal type homeobox 2)
- NKX2-1 (NK2 homeobox 1)

Gene list: Bile duct cancer
